SMAD protein signal transduction
Gallus gallus, Gene Ontology annotations

An intracellular signaling cassette that starts with the activation of a SMAD protein, leading to the formation of a complex with co-SMADs, which translocates to the nucleus and regulates transcription of specific target genes.

Identifier: GO:0060395
Parent terms: is a intracellular signaling cassette; part of cell surface receptor protein serine/threonine kinase signaling pathway
Aspect: biological process
Evidence codes: IBA biological aspect of ancestor; IEA electronic annotation; IMP mutant phenotype; ISS sequence or structural similarity

Genes annotated directly (5):
- SMAD6 (SMAD family member 6): involved in, IMP PMID:12919880; IBA
- LOC769000 (mothers against decapentaplegic homolog 2-like): involved in, IBA; IEA
- SMAD5 (SMAD family member 5): involved in, IBA; IEA
- SMAD2 (SMAD family member 2): involved in, IBA; IEA
- RBPMS2 (RNA binding protein, mRNA processing factor 2): involved in, ISS

Genes annotated directly: involved in, IBA (8):
- SMAD7 (SMAD family member 7)
- SMAD4 (SMAD family member 4)
- SMAD7B (SMAD family member 7B)
- SMAD9 (SMAD family member 9)
- SMAD10 (SMAD family member 10)
- SMAD3 (SMAD family member 3)
- LOC112530287 (mothers against decapentaplegic homolog 6-like)
- LOC121108244 (mothers against decapentaplegic homolog 4-like)

Genes annotated directly: involved in, IEA (6):
- FOS (Fos proto-oncogene, AP-1 transcription factor subunit)
- HIPK2 (homeodomain interacting protein kinase 2)
- JUN (Jun proto-oncogene, AP-1 transcription factor subunit)
- RUNX2 (runt related transcription factor 2)
- WWTR1 (WW domain containing transcription regulator 1)
- ZMIZ1 (zinc finger MIZ-type containing 1)
